Organism: Caenorhabditis elegans
Source: WormBase anatomy annotations

Genes expressed here (1):
- egl-17 (uncharacterized protein): WBPaper00003579

Structure: PChL
Hypodermal cell of postcloacal sensilla in male
Identifier: WBbt:0004402
Parent terms: is a hypodermal cell; part of cloacal ganglion; part of postcloacal sensillum left
